# ntrk3

Organism: Homo sapiens
Source: Harmonizome dataset GeneRIF Biological Term Annotations
Set type: biological term
Association: gene-biological term associations from literature-supported statements describing functions of genes
Measurement: association by literature curation

neurotrophic tyrosine kinase, receptor, type 3. This gene encodes a member of the neurotrophic tyrosine receptor kinase (NTRK) family. This kinase is a membrane-bound receptor that, upon neurotrophin binding, phosphorylates itself and members of the MAPK pathway. Signalling through this kinase leads to cell differentiation and may play a role in the development of proprioceptive neurons that sense body position. Mutations in this gene have been associated with medulloblastomas, secretory breast carcinomas and other cancers. Several transcript variants encoding different isoforms have been found for this gene. [provided by RefSeq, Jul 2011] (NCBI Entrez Gene Database, 4916)

Genes (11):
BDNF, BRAF, EDN3, ETV6, IRS1, KRAS, LYN, NGF, NTRK3, RET, YES1
